Organism: Homo sapiens
Source: Gene Ontology annotations
Aspect: molecular function
Evidence codes: IDA direct assay; IEA electronic annotation; IMP mutant phenotype

Genes annotated directly (2):
- BCKDHA: contributes to, IDA PMID:10745006; IDA PMID:9582350 | enables, IDA PMID:7883996; IEA
- BCKDHB: contributes to, IDA PMID:10745006; IMP PMID:2022752; IDA PMID:9582350 | enables, IEA

Complexes and other annotated entities (1):
- Mitochondrial 2-oxoisovalerate dehydrogenase complex: enables, IDA PMID:3593587

GO term: branched-chain 2-oxo acid dehydrogenase activity
Catalysis of the reaction: N(6)-[(R)-lipoyl]-L-lysyl-[dihydrolipoyllysine-residue (2-methylpropanoyl)transferase] + 3-methyl-2-oxobutanoate + H+ = N(6)-[(R)-S(8)-2-methylpropanoyldihydrolipoyl]-L-lysyl-[dihydrolipoyllysine-residue (2-methylpropanoyl)transferase] + CO2. Also acts on 4-methyl-2-oxopentanoate and (S)-3-methyl-2-oxopentanoate, so that it acts on the 2-oxo acids that derive from the action of transaminases on valine, leucine and isoleucine.
Identifier: GO:0003863
Parent terms: is a oxidoreductase activity, acting on the aldehyde or oxo group of donors, disulfide as acceptor
